Organism: Mus musculus
Source: miEAA, miRTarBase mature

microRNAs (1):
mmu-miR-3095-3p

microRNA set: Ccdc97
